GOMF_3_5_DNA_HELICASE_ACTIVITY
Homo sapiens, MSigDB 2026.2.Hs, GO molecular function

3'-5' DNA helicase activity

Exact source: GO:0043138

Members (21):
- MCM8 (minichromosome maintenance 8 homologous recombination repair factor)
- NAV2 (neuron navigator 2)
- WRN (WRN RecQ like helicase)
- ERCC3 (ERCC excision repair 3, TFIIH core complex helicase subunit)
- MCM2 (minichromosome maintenance complex component 2)
- DHX9 (DExH-box helicase 9)
- HELQ (helicase, POLQ like)
- POLQ (DNA polymerase theta)
- FBH1 (F-box DNA helicase 1)
- MCM5 (minichromosome maintenance complex component 5)
- BLM (BLM RecQ like helicase)
- HFM1 (helicase for meiosis 1)
- ASCC3 (activating signal cointegrator 1 complex subunit 3)
- MCM9 (minichromosome maintenance 9 homologous recombination repair factor)
- MCM6 (minichromosome maintenance complex component 6)
- RECQL5 (RecQ like helicase 5)
- FANCM (FA complementation group M)
- XRCC6 (X-ray repair cross complementing 6)
- RECQL (RecQ like helicase)
- XRCC5 (X-ray repair cross complementing 5)
- RECQL4 (RecQ like helicase 4)
